Organism: Sus scrofa
Source: Gene Ontology annotations
Aspect: biological process
Evidence codes: IEA electronic annotation

Genes annotated directly (1):
- LRP4 (LDL receptor related protein 4): involved in, IEA

GO term: positive regulation of presynaptic membrane organization
Any process that activates or increases the frequency, rate or extent of presynaptic membrane organization.
Identifier: GO:1901631
Synonyms: positive regulation of pre-synaptic membrane organization; positive regulation of presynaptic membrane organisation; up regulation of presynaptic membrane organisation; up regulation of presynaptic membrane organization; up-regulation of presynaptic membrane organisation; up-regulation of presynaptic membrane organization
Parent terms: is a positive regulation of cellular component organization; is a regulation of presynaptic membrane organization
Regulates: positively regulates presynaptic membrane organization
